endproduct
Homo sapiens, Harmonizome dataset GeneRIF Biological Term Annotations

Set type: biological term
Association: gene-biological term associations from literature-supported statements describing functions of genes
Measurement: association by literature curation

Genes (7):
ALB, AGER, PON1, DMD, HMGB1, HLA-DRB1, HIF1A
